microRNA set: hsa-circ-0012129
Species: Homo sapiens
Database: miEAA, NPInter precursor

microRNAs (1):
hsa-mir-661
